Set: plasma membrane organization (GO:0007009)
Species: Caenorhabditis elegans
Database: WormEnrichr library GO Biological Process AutoRIF
Set type: genes linked to the term through PubMed papers that mention both

Genes (81):
eat-6, dyb-1, zyg-12, emr-1, dkf-1, unc-49, deb-1, nlr-1, spe-38, sun-1, unc-84, lin-44, lev-10, unc-6, rab-5, lmn-1, par-6, clec-38, itx-1, unc-2, gex-3, egl-20, mnr-1, anc-1, aex-3,
syd-2, dpy-19, ctn-1, let-502, slo-1, mec-4, unc-8, zen-4, hal-3, egg-6, atn-1, lig-4, madd-4, gex-2, unc-68, ced-10, cdk-1, mpk-1, cav-2, ida-1, lem-3, wve-1, lem-2, sem-5, zyx-1,
let-60, tln-1, dma-1, nrx-1, unc-83, lev-9, noca-1, unc-40, sma-5, ani-2, rab-3, gck-1, unc-5, let-4, myrf-2, snb-1, sax-7, ani-1, myrf-1, ubql-1, dys-1, cash-1, dnc-2, soap-1, igdb-2,
atad-3, unc-31, strd-1, unc-64, rpm-1, rabx-5
